Organism: Homo sapiens
Source: DrugCentral

Targets (25):
- ABL1 (ABL proto-oncogene 1, non-receptor tyrosine kinase): pIC50 7.07; kinase
- BLK (BLK proto-oncogene, Src family tyrosine kinase): inhibitor; pIC50 10; kinase
- BMX (BMX non-receptor tyrosine kinase): pIC50 9.1; kinase
- BTK (Bruton tyrosine kinase): inhibitor; mechanism of action; pKi 9.143; kinase
- CSK (C-terminal Src kinase): pIC50 8.66; kinase
- EGFR (epidermal growth factor receptor): pIC50 8.25; kinase
- ERBB2 (erb-b2 receptor tyrosine kinase 2): inhibitor; pIC50 8.194; kinase
- ERBB4 (erb-b2 receptor tyrosine kinase 4): inhibitor; pIC50 8.469; kinase
- FER (FER tyrosine kinase): pIC50 5.09; kinase
- FGFR2 (fibroblast growth factor receptor 2): pIC50 6.55; kinase
- FGR (FGR proto-oncogene, Src family tyrosine kinase): inhibitor; pIC50 8.481; kinase
- FYN (FYN proto-oncogene, Src family tyrosine kinase): inhibitor; pIC50 7.538; kinase
- HCK (HCK proto-oncogene, Src family tyrosine kinase): inhibitor; pIC50 7.538; kinase
- ITK (IL2 inducible T cell kinase): inhibitor; pIC50 8.31; kinase
- JAK3 (Janus kinase 3): inhibitor; pIC50 7.495; kinase
- KCNH2 (potassium voltage-gated channel subfamily H member 2): pKi 5.96; ion channel
- LCK (LCK proto-oncogene, Src family tyrosine kinase): inhibitor; pIC50 8.201; kinase
- LYN (LYN proto-oncogene, Src family tyrosine kinase): pKi 7.854; kinase
- PRXL2A (peroxiredoxin like 2A): pIC50 6.05; unclassified
- PTK6 (protein tyrosine kinase 6): pIC50 8.48; kinase
- RET (ret proto-oncogene): pIC50 7.43; kinase
- SRC (SRC proto-oncogene, non-receptor tyrosine kinase): inhibitor; pIC50 7.721; kinase
- TEC (tec protein tyrosine kinase): inhibitor; pIC50 8.155; kinase
- TXK (TXK tyrosine kinase): inhibitor; pIC50 8.699; kinase
- YES1 (YES proto-oncogene 1, Src family tyrosine kinase): inhibitor; pIC50 8.387; kinase

Compound: ibrutinib
